G-protein coupled receptor 120 (GPR120)
Therapeutic Target Database, literature-reported target

Gene: FFAR4
Synonyms: PGR4; Omega3 fatty acid receptor 1; Omega-3 fatty acid receptor 1; O3FAR1; Gprotein coupled receptor PGR4; Gprotein coupled receptor GT01; Gprotein coupled receptor 129; GPR129; G-protein coupled receptor PGR4; G-protein coupled receptor GT01; G-protein coupled receptor 129; Free fatty acid receptor 4
Class: GPCR rhodopsin
Function: Signals via a G(q)/G(11)-coupled pathway. Acts as a receptor for omega-3 fatty acids and mediates robust anti-inflammatory effects, particularly in macrophages and fat cells. The anti-inflammatory effects involve inhibition of TAK1 through a beta-arrestin 2 (ARRB2)/TAB1-dependent effect, but independent of the G(q)/G(11)-coupled pathway. Mediates potent insulin sensitizing and antidiabetic effects by repressing macrophage-induced tissue inflammation. May mediate the taste of fatty acids. Mediates FFA-induced inhibition of apoptosis in enteroendocrine cells. May play a role in the regulation of adipocyte development and differentiation. Receptor for medium and long-chain free fatty acids (FFAs).

Drugs by highest clinical status
Investigative: PMID24997608CA  (agonist); grifolic acid (agonist); TUG-891 (agonist); NCG21 (agonist); GW9508 (agonist); alpha-linolenic acid (agonist)
